# positive regulation of developmental pigmentation

Organism: Mus musculus
Source: Gene Ontology annotations
Aspect: biological process
Evidence codes: IGI genetic interaction; TAS traceable author statement

Any process that increases the frequency, rate or extent of the developmental process that results in the deposition of coloring matter in an organism.

Genes annotated directly (2):
- Bcl2 (B cell leukemia/lymphoma 2): acts upstream of or within, TAS (positively regulates developmental pigmentation) PMID:10674380; IGI with Bcl2 PMID:9241272
- Bax (BCL2-associated X protein): acts upstream of or within, IGI with Bax PMID:9241272

Further genes annotated to more specific terms (6):
- Bloc1s6 (biogenesis of lysosomal organelles complex-1, subunit 6, pallidin)
- Zeb2 (zinc finger E-box binding homeobox 2)
- Kitl (kit ligand)
- Adamts9 (ADAM metallopeptidase with thrombospondin type 1 motif 9)
- Bloc1s5 (biogenesis of lysosomal organelles complex-1, subunit 5, muted)
- Adamts20 (ADAM metallopeptidase with thrombospondin type 1 motif 20)

Identifier: GO:0048087
Synonyms: up regulation of developmental pigmentation; up-regulation of developmental pigmentation; upregulation of developmental pigmentation
Parent terms: is a regulation of developmental pigmentation; is a positive regulation of biological process
Regulates: positively regulates developmental pigmentation
Child terms with annotated genes: positive regulation of pigment cell differentiation (7)
